GO term: transcription factor TFIIIB complex
Species: Schizosaccharomyces pombe
Database: Gene Ontology annotations
Description: A transcription factor complex that is involved in regulating transcription from RNA polymerase III (Pol III) promoters. TFIIIB contains the TATA-binding protein (TBP) and two Pol III-specific proteins, B'' and BRF.
Identifier: GO:0000126
Parent terms: is a RNA polymerase III transcription regulator complex
Aspect: cellular component
Evidence codes: IBA biological aspect of ancestor; IDA direct assay; IEA electronic annotation; ISO sequence orthology; NAS non-traceable author statement

Genes annotated directly (3):
- tbp1 (TATA-binding protein): part of, NAS PMID:12682361; ISO
- brf1 (transcription factor TFIIIB subunit Brf1): part of, IDA PMID:12682361; NAS PMID:12682361; IBA; IEA
- bdp1 (transcription factor TFIIIB complex subunit Bdp1): part of, NAS PMID:12682361; IBA
